Organism: Rattus norvegicus
Source: TISSUES (Jensen lab), knowledge channel; confidence from 1 to 5
Aspect: BrendaTissueOBO

Genes annotated directly (1):
- Nox1 (NADPH oxidase 1): confidence 4, UniProtKB-RC

Term: colonic epithelium
Identifier: BTO:0001709
Parent terms: is a intestinal epithelium; part of colon
